Organism: Caenorhabditis elegans
Source: WormBase development annotations

Genes expressed at this stage: WBPaper00040986 (56):
- alr-1 (Homeobox ARX homolog alr-1)
- ama-1 (DNA-directed RNA polymerase II subunit RPB1)
- attf-4 (AT hook-containing protein attf-4)
- C25D7.10 (TPT domain-containing protein)
- C50F7.5 (Basic proline-rich protein)
- cdc-5L (Cell division cycle 5-like protein)
- ceh-16 (Homeobox protein engrailed-like ceh-16)
- ceh-21 (Homeobox protein ceh-21)
- ceh-41 (Homeobox domain-containing protein)
- ceh-43 (Homeobox domain-containing protein;Homeobox protein ceh-43)
- ceh-6 (Homeobox protein ceh-6)
- cep-1 (Transcription factor cep-1)
- cnd-1 (Neurogenic differentiation factor 1)
- dhhc-10 (Palmitoyltransferase)
- die-1 (C2H2-type domain-containing protein)
- dsl-1 (Delta-like protein dsl-1)
- egl-27 (Egg-laying defective protein 27;GATA-type domain-containing protein)
- egl-5 (Homeobox protein egl-5)
- elt-1 (GATA-type domain-containing protein;Transcription factor elt-1)
- elt-6 (Transcription factor elt-6)
- eor-1 (C2H2-type domain-containing protein;Zinc finger protein)
- F21D5.9 (C2H2-type domain-containing protein)
- fkh-4 (Forkhead box protein fkh-4)
- gadr-1 (pseudo)
- ges-1 (Gut esterase 1)
- glp-1 (glp-1/Notch intracellular domain)
- lin-26 (Transcription factor lin-26)
- lin-39 (Homeobox protein lin-39)
- lsy-27 (Zinc finger protein lsy-27)
- mab-5 (Homeobox protein mab-5)
- madf-10 (MADF domain-containing protein)
- mnm-2 (Zinc finger protein mnm-2)
- moe-3 (CCCH-type zinc finger protein moe-3)
- myrf-2 (Myelin regulatory factor homolog 2, N-terminal)
- nfyb-1 (Nuclear transcription factor Y subunit nfyb-1)
- nhr-171 (Nuclear receptor domain-containing protein)
- nhr-23 (Nuclear hormone receptor family member nhr-23)
- nhr-25 (Nuclear hormone receptor family member nhr-25)
- nhr-49 (NR LBD domain-containing protein;Nuclear hormone receptor family member nhr-49)
- nhr-68 (NR LBD domain-containing protein;Nuclear hormone receptor family member nhr-68)
- nhr-69 (Nuclear hormone receptor family member nhr-69)
- pal-1 (Homeobox protein pal-1)
- pgp-3 (Multidrug resistance protein pgp-3)
- pha-4 (Defective pharyngeal development protein 4)
- R144.3 (C2H2-type domain-containing protein)
- rad-54.L2 (Helicase ARIP4;Helicase ATP-binding domain-containing protein)
- rbm-26 (C3H1-type domain-containing protein;RRM domain-containing protein)
- saeg-2 (Suppressor of activated egl-4 protein 2)
- sdz-28 (BTB domain-containing protein)
- sup-37 (C2H2-type domain-containing protein)
- swsn-7 (ARID domain-containing protein;SWI/SNF chromatin remodeling complex subunit swsn-7)
- tbx-8 (T-box transcription factor tbx-8)
- tps-2 (Alpha,alpha-trehalose-phosphate synthase;Trehalose-6-phosphate phosphatase C-terminal domain-containing protein)
- ttx-3 (LIM/homeobox protein ttx-3)
- unc-130 (Forkhead box protein unc-130)
- zip-8 (bZIP transcription factor 8)

Life stage: 541 min post first-cleavage Ce
The time period encompassing the 541st minute post first cleavage at 20 Centigrade with respect to Sulston's lineage tree.
Identifier: WBls:0000652
Parent terms: is a occurrent; is a C. elegans life stage occurring during 3-fold embryo; part of 3-fold embryo Ce
